# PC(20:1(11Z)/22:6(4Z,7Z,10Z,13Z,16Z,19Z))

Organism: Homo sapiens
Source: Harmonizome dataset HMDB Metabolites of Enzymes
Set type: metabolite
Association: protein-metabolite associations by manual literature curation
Measurement: association by literature curation

Genes (77):
- ABCB4 (ATP binding cassette subfamily B member 4)
- APOA5 (apolipoprotein A5)
- ARFGAP1 (ARF GTPase activating protein 1)
- ATP10A (ATPase phospholipid transporting 10A (putative))
- ATP10B (ATPase phospholipid transporting 10B (putative))
- ATP10D (ATPase phospholipid transporting 10D (putative))
- ATP11A (ATPase phospholipid transporting 11A)
- ATP11B (ATPase phospholipid transporting 11B (putative))
- ATP11C (ATPase phospholipid transporting 11C (ATP11C blood group))
- ATP8A1 (ATPase phospholipid transporting 8A1)
- ATP8A2 (ATPase phospholipid transporting 8A2)
- ATP8B1 (ATPase phospholipid transporting 8B1)
- ATP8B2 (ATPase phospholipid transporting 8B2)
- ATP8B3 (ATPase phospholipid transporting 8B3)
- ATP8B4 (ATPase phospholipid transporting 8B4 (putative))
- ATP9A (ATPase phospholipid transporting 9A)
- BDH1 (3-hydroxybutyrate dehydrogenase 1)
- CEPT1 (choline/ethanolamine phosphotransferase 1)
- CHKA (choline kinase alpha)
- CHPT1 (choline phosphotransferase 1)
- CLC (Charcot-Leyden crystal galectin)
- LCAT (lecithin-cholesterol acyltransferase)
- LPCAT1 (lysophosphatidylcholine acyltransferase 1)
- LPCAT2 (lysophosphatidylcholine acyltransferase 2)
- LPCAT3 (lysophosphatidylcholine acyltransferase 3)
- LRAT (lecithin retinol acyltransferase)
- LYPLA1 (lysophospholipase 1)
- LYPLA2 (lysophospholipase 2)
- MOGAT2 (monoacylglycerol O-acyltransferase 2)
- PCTP (phosphatidylcholine transfer protein)
- PCYT1A (phosphate cytidylyltransferase 1A, choline)
- PCYT1B (phosphate cytidylyltransferase 1B, choline)
- PEBP1 (phosphatidylethanolamine binding protein 1)
- PEBP4 (phosphatidylethanolamine binding protein 4)
- PEMT (phosphatidylethanolamine N-methyltransferase)
- PITPNA (phosphatidylinositol transfer protein alpha)
- PITPNB (phosphatidylinositol transfer protein beta)
- PITPNM1 (phosphatidylinositol transfer protein membrane associated 1)
- PITPNM2 (phosphatidylinositol transfer protein membrane associated 2)
- PITPNM3 (PITPNM family member 3)
- PLA2G10 (phospholipase A2 group X)
- PLA2G12A (phospholipase A2 group XIIA)
- PLA2G12B (phospholipase A2 group XIIB)
- PLA2G15 (phospholipase A2 group XV)
- PLA2G1B (phospholipase A2 group IB)
- PLA2G2A (phospholipase A2 group IIA)
- PLA2G2C (phospholipase A2 group IIC)
- PLA2G2D (phospholipase A2 group IID)
- PLA2G2E (phospholipase A2 group IIE)
- PLA2G2F (phospholipase A2 group IIF)
- PLA2G3 (phospholipase A2 group III)
- PLA2G4A (phospholipase A2 group IVA)
- PLA2G4B (phospholipase A2 group IVB)
- PLA2G4C (phospholipase A2 group IVC)
- PLA2G4D (phospholipase A2 group IVD)
- PLA2G4E (phospholipase A2 group IVE)
- PLA2G4F (phospholipase A2 group IVF)
- PLA2G5 (phospholipase A2 group V)
- PLA2G6 (phospholipase A2 group VI)
- PLB1 (phospholipase B1)
- PLCD3 (phospholipase C delta 3)
- PLD1 (phospholipase D1)
- PLD2 (phospholipase D2)
- PLD3 (phospholipase D family member 3)
- PLD4 (phospholipase D family member 4)
- PLD6 (phospholipase D family member 6)
- PLSCR1 (phospholipid scramblase 1)
- PLSCR2 (phospholipid scramblase 2)
- PLSCR3 (phospholipid scramblase 3)
- PLSCR4 (phospholipid scramblase 4)
- PLSCR5 (phospholipid scramblase family member 5)
- PLTP (phospholipid transfer protein)
- PNPLA6 (patatin like domain 6, lysophospholipase)
- PTDSS1 (phosphatidylserine synthase 1)
- SCGB1A1 (secretoglobin family 1A member 1)
- SGMS1 (sphingomyelin synthase 1)
- SGMS2 (sphingomyelin synthase 2)

Link: http://www.hmdb.ca/metabolites/HMDB08321
